Organism: Gallus gallus
Source: Gene Ontology annotations
Aspect: biological process
Evidence codes: IEA electronic annotation

Genes annotated directly (2):
- CNOT7 (CCR4-NOT transcription complex subunit 7): involved in, IEA
- PIWIL1 (piwi like RNA-mediated gene silencing 1): involved in, IEA

GO term: piRNA-mediated gene silencing by mRNA destabilization
A cytoplasmic post-transcriptional gene silencing pathway in which piRNAs direct the cleavage of target mRNAs. The target mRNA, often transcribed from a transposable element, is destabilized by the activity of a PIWI class endonuclease within the piRNA-induced silencing complex. This may also be accompanied by mRNA deadenylation and decapping.
Identifier: GO:0140991
Parent terms: is a regulatory ncRNA-mediated post-transcriptional gene silencing; is a mRNA destabilization
